# LINC01772

Organism: Homo sapiens
Source: Enrichr library lncHUB lncRNA Co-Expression
Set type: genes whose expression correlates most with the named gene across public RNA-seq samples
Resource: https://amp.pharm.mssm.edu/lnchub/

Genes (100):
NPIPB6 OGT SPDYE2B ATG16L2 ZNF660 PHIP SPDYE2 RSKR AGAP5 ARL17A HELZ DNAH1 NPIPB13 TAS2R4 KMT2A LENG8 RBM5 KMT2C FAM229A BTBD18 BAZ2B NPIPB4 TET2 ZNF26 CCDC200
ANKRD36B TSSK4 NPIPB2 DMTF1 SPDYE6 TNRC6B ZNF445 RBM33 RPAP2 ANKRD44 NUTM2G PROX2 SREK1 NPIPB5 POU2F1 SPDYE21 TAS2R20 RNPC3 ZNF141 ATXN3 ZNF70 ZNF333 AGO3 KANSL1 DNHD1
ARL17B DDX17 N4BP2L2 SPDYE1 EBLN2 SPDYE5 ARID1B LRRC37A2 TUT4 TSSK3 SPDYE16 ANKAR CARD8 PNISR NKTR SPDYE9 ANKRD36 AGO4 NPIPB3 S100PBP NR2C2 ZNF852 MDM4 RC3H1 ZNF808
TEX52 NPIPB9 LUC7L3 OCLM NBPF19 SRRM2 ZNF169 KMT2D SMG1 NAIP FNBP4 WDR27 SPATA31G1 USP34 LRRC37A INO80D ZNF782 ZMYM6 CARF ZNF546 HMBOX1 NPIPB8 HNRNPH1 RGL4 LRRC37B
